GO Biological Process Annotations 2015
Organism: Homo sapiens
Source: Harmonizome

regulation of smad protein complex assembly: LDLRAD4, PMEPA1, PPM1A, SMAD6, TBX20
  Any process that modulates the rate, frequency, or extent of SMAD protein complex assembly. SMAD protein complex assembly is the aggregation, arrangement and bonding together of a set of components to form a protein complex that contains SMAD proteins. (Gene Ontology, GO_0010990)
regulation of angiotensin metabolic process: ACE
  Any process that modulates the frequency, rate or extent of the chemical reactions and pathways involving angiotensin. (Gene Ontology, GO_0060177)
l-methylmalonyl-coa metabolic process: MCEE
  The chemical reactions and pathways involving L-methylmalonyl-CoA, the L-enantiomer of 2-carboxypropanoyl-CoA. S-methylmalonyl-CoA is an intermediate in the beta oxidation of odd-numbered fatty acids in animals. (Gene Ontology, GO_0046491)
negative regulation of heart looping: TBX2
  Any process that stops, prevents or reduces the frequency, rate or extent of heart looping. (Gene Ontology, GO_1901208)
negative regulation of melanin biosynthetic process: RAPGEF2, SLC24A5
  Any process that stops, prevents, or reduces the frequency, rate or extent of the chemical reactions and pathways resulting in the formation of melanin. (Gene Ontology, GO_0048022)
positive regulation of ruffle assembly: COBL, EPS8L1, EPS8L2, HRAS, NLGN1, PFN1
  Any process that activates or increases the frequency, rate or extent of ruffle assembly. (Gene Ontology, GO_1900029)
response to dna damage checkpoint signaling: APAF1, EME1, FBH1, MUS81, SLX4
  A process that acts directly to delay or stop progression through the cell cycle in response to signals generated as a result of DNA damage checkpoint signaling; contributes to a DNA damage checkpoint. (Gene Ontology, GO_0072423)
d-amino acid metabolic process: DAO, DDO, DTD1, DTD2, SRR
  The chemical reactions and pathways involving D-amino acids, the D-enantiomers of amino acids. (Gene Ontology, GO_0046416)
negative regulation of hemoglobin biosynthetic process: EIF2AK1
  Any process that stops, prevents, or reduces the frequency, rate or extent of the chemical reactions and pathways resulting in the formation of hemoglobin, an oxygen carrying, conjugated protein containing four heme groups and globin. (Gene Ontology, GO_0046986)
glycerol biosynthetic process from pyruvate: PCK1
  The chemical reactions and pathways resulting in the formation of glycerol, 1,2,3-propanetriol, from other compounds, including pyruvate. (Gene Ontology, GO_0046327)
regulation of metanephric dct cell differentiation: PAX2, PAX8
  Any process that modulates the frequency, rate or extent of metanephric DCT cell differentiation. (Gene Ontology, GO_2000592)
negative regulation of chaperone-mediated protein folding: PDCD5
  Any process that stops, prevents or reduces the frequency, rate or extent of chaperone-mediated protein folding. (Gene Ontology, GO_1903645)
negative regulation of nucleotide catabolic process: EGLN1, GSK3A, MAPK7
  Any process that stops, prevents, or reduces the frequency, rate or extent of the chemical reactions and pathways resulting in the breakdown of nucleotides. (Gene Ontology, GO_0030812)
tetrahydrofolylpolyglutamate metabolic process: FPGS
  The chemical reactions and pathways involving tetrahydrofolylpolyglutamate, a folate derivative comprising tetrahydrofolate attached to a chain of glutamate residues. (Gene Ontology, GO_0046900)
udp phosphorylation: AK9
  The process of introducing a phosphate group into UDP, uridine diphosphate, to produce UTP. (Gene Ontology, GO_0061569)
selenocysteine biosynthetic process: SEPHS2
  The chemical reactions and pathways resulting in the formation of selenocysteine, an essential component of glutathione peroxidase and some other proteins. (Gene Ontology, GO_0016260)
regulation of polyamine transmembrane transport: AZIN1, AZIN2, OAZ1, OAZ2, OAZ3
  Any process that modulates the frequency, rate or extent of polyamine transmembrane transport. (Gene Ontology, GO_1902267)
udp-glucuronate biosynthetic process: SLC35D1, UGDH, UGP2
  The chemical reactions and pathways resulting in the formation of UDP-glucuronate, a substance composed of glucuronic acid in glycosidic linkage with uridine diphosphate. (Gene Ontology, GO_0006065)
negative regulation of glucagon secretion: CARTPT, CRH, LEP
  Any process that stops, prevents, or reduces the frequency, rate or extent of the regulated release of glucagon. (Gene Ontology, GO_0070093)
cell-cell signaling involved in kidney development: GATA3, LGR4
  Any process that mediates the transfer of information from one cell to another and contributes to the progression of the kidney over time, from its formation to the mature organ. (Gene Ontology, GO_0060995)
peptidyl-pyrromethane cofactor linkage: HMBS
  The covalent binding of a pyrromethane (dipyrrin) cofactor to protein via the sulfur atom of cysteine forming dipyrrolylmethanemethyl-L-cysteine. (Gene Ontology, GO_0018160)
protein localization to m-band: ANK2, OBSCN
  Any process in which a protein is transported to, and/or maintained in, the M band. The M band is the midline of aligned thick filaments in a sarcomere. (Gene Ontology, GO_0036309)
metanephric proximal convoluted tubule development: ACAT1
  The process whose specific outcome is the progression of the metanephric proximal convoluted tubule over time, from its formation to the mature structure. The metanephric proximal convoluted tubule is the most proximal portion of the metanephric proximal tubule and extends from the metanephric glomerular capsule to the metanephric proximal straight tubule. (Gene Ontology, GO_0072229)
enzyme-directed rrna 2'-o-methylation: FTSJ3
  The addition of methyl groups to the 2'-oxygen atom of nucleotide residues in an rRNA molecule during ribosome biogenesis where the methylase specifies the site that becomes methylated without using a guide RNA. (Gene Ontology, GO_0000453)
eye pigment metabolic process: AP3D1, GPR143, OCA2, TYR
  The chemical reactions and pathways involving eye pigments, any general or particular coloring matter in living organisms, found or utilized in the eye. (Gene Ontology, GO_0042441)
regulation of presynaptic membrane organization: APOE, LRP4, LRRTM4, PTEN
  Any process that modulates the frequency, rate or extent of presynaptic membrane organization. (Gene Ontology, GO_1901629)
telencephalon glial cell migration: ADGRG1, GLI3, RTN4
  The orderly movement of glial cells through the telencephalon. (Gene Ontology, GO_0022030)
regulation of microvillus organization: ATP8B1, KLF5, PLD1, PODXL, RAP1GAP, TWF2
  Any process that modulates the frequency, rate or extent of a process involved in the formation, arrangement of constituent parts, or disassembly of a microvillus. (Gene Ontology, GO_0032530)
mammary gland specification: GLI3, PAX3
  The regionalization process in which the mammary line is specified. The mammary line is a ridge of epidermal cells that will form the mammary placodes. (Gene Ontology, GO_0060594)
histone h3-r26 methylation: PRDM14
  The modification of histone H3 by addition of a methyl group to arginine at position 26 of the histone. (Gene Ontology, GO_0034972)
